CFAP418 (Homo sapiens): relations recorded in curated interaction databases

CFAP418 interacts with ANKRD11 (IntAct) [PMID 36233334]; CAMK1D (IntAct) [PMID 36233334]; CAPNS1 (IntAct/BioGRID) [PMID 27173435]; CASP8AP2 (IntAct) [PMID 36233334]; CHD3 (IntAct) [PMID 36233334]; CRX (IntAct) [PMID 36233334]; CST6 (IntAct/BioGRID) [PMID 27173435]; DAXX (IntAct) [PMID 36233334]; DDX17 (IntAct) [PMID 36233334]; FAM161A (IntAct) [PMID 36233334]; FRG1 (IntAct) [PMID 36233334]; HIPK2 (IntAct) [PMID 36233334]; HMGN2 (BioGRID) [PMID 35831314]; HSF2 (IntAct) [PMID 36233334]; HSPA8 (BioGRID) [PMID 32687490]; MCM2 (BioGRID) [PMID 25963833]; MRPS6 (IntAct) [PMID 36233334]; NPL (IntAct) [PMID 36233334]; PDE4D (IntAct) [PMID 36233334]; PLEC (IntAct) [PMID 36233334]; PTK2B (IntAct) [PMID 36233334]; RBFOX1 (IntAct) [PMID 36233334]; RNF111 (IntAct) [PMID 36233334]; RNF123 (BioGRID) [PMID 29676528]; SMARCAD1 (IntAct) [PMID 36233334].
CFAP418 interacts with SRC (IntAct) [PMID 36233334]; SYN3 (IntAct) [PMID 36233334]; SYNCRIP (IntAct) [PMID 36233334]; THOC5 (IntAct) [PMID 36233334]; TRIM37 (IntAct) [PMID 36233334]; TXNRD2 (IntAct) [PMID 36233334]; XPNPEP3 (IntAct/BioGRID) [PMID 27173435]; ZNF106 (IntAct) [PMID 36233334].